GO term: hepatocyte growth factor receptor signaling pathway
Species: Rattus norvegicus
Database: Gene Ontology annotations
Description: The series of molecular signals initiated by a ligand binding to a hepatocyte growth factor receptor, and ending with the regulation of a downstream cellular process, e.g. transcription.
Identifier: GO:0048012
Synonyms: HGF receptor signaling pathway; HGF receptor signalling pathway
Parent terms: is a cell surface receptor protein tyrosine kinase signaling pathway
Aspect: biological process
Evidence codes: IBA biological aspect of ancestor; IEA electronic annotation; ISO sequence orthology

Genes annotated directly (10):
- Cdcp1 (CUB domain containing protein 1): acts upstream of or within, ISO
- Pak1 (p21 (RAC1) activated kinase 1): involved in, IEA; ISO
- LOC102551813 (stathmin-like): involved in, IEA
- Bcar1 (BCAR1 scaffold protein, Cas family member): involved in, ISO
- Muc20 (mucin 20, cell surface associated): acts upstream of or within, ISO | involved in, IEA
- Stmn1 (stathmin 1): involved in, IEA; ISO
- Met (MET proto-oncogene, receptor tyrosine kinase): acts upstream of or within, ISO | involved in, ISO
- Hgf (hepatocyte growth factor): acts upstream of or within, ISO | involved in, IBA; ISO
- Nrp1 (neuropilin 1): involved in, ISO
- Rac1 (Rac family small GTPase 1): involved in, ISO
